Nuchal rigidity
Homo sapiens, Human Phenotype Ontology gene annotations

Resistance of the extensor muscles of the neck to being bent forwards (i.e., impaired neck flexion) as a result of muscle spasm of the extensor muscles of the neck. Nuchal rigidity is not a fixed rigidity. Nuchal rigidity has been used as a bedside test for meningism, although its sensitivity for this purpose has been debated.

Identifier: HP:0031179
Parent terms: is a Limitation of neck motion

Genes with this phenotype in their diseases (13):
- IRF3 (interferon regulatory factor 3): encephalopathy, acute, infection-induced (herpes-specific), susceptibility to, 7 (OMIM:616532, 1/2)
- ATP1A2 (ATPase Na+/K+ transporting subunit alpha 2): Familial or sporadic hemiplegic migraine (ORPHA:569, occasional)
- CACNA1A (calcium voltage-gated channel subunit alpha1 A): Familial or sporadic hemiplegic migraine (ORPHA:569, occasional)
- FAS (Fas cell surface death receptor): Vogt-Koyanagi-Harada disease (ORPHA:3437, frequent)
- TICAM1 (TIR domain containing adaptor molecule 1): Herpes simplex virus encephalitis (ORPHA:1930, frequent)
- TRAF3 (TNF receptor associated factor 3): Herpes simplex virus encephalitis (ORPHA:1930, frequent)
- PTPN22 (protein tyrosine phosphatase non-receptor type 22): Vogt-Koyanagi-Harada disease (ORPHA:3437, frequent)
- HLA-DRB1 (major histocompatibility complex, class II, DR beta 1): Vogt-Koyanagi-Harada disease (ORPHA:3437, frequent)
- TBK1 (TANK binding kinase 1): Herpes simplex virus encephalitis (ORPHA:1930, frequent)
- PRRT2 (proline rich transmembrane protein 2): Familial or sporadic hemiplegic migraine (ORPHA:569, occasional)
- SCN1A (sodium voltage-gated channel alpha subunit 1): Familial or sporadic hemiplegic migraine (ORPHA:569, occasional)
- TLR3 (toll like receptor 3): Herpes simplex virus encephalitis (ORPHA:1930, frequent)
- UNC93B1 (unc-93B1 regulator of TLR signaling): Herpes simplex virus encephalitis (ORPHA:1930, frequent)
